pronephric nephron tubule development (GO:0039020)
Mus musculus, miEAA, GO Annotations indirect mature

microRNAs (1):
mmu-miR-802-5p
